Gene list: YOD1
Species: Homo sapiens
Database: Enrichr library Enrichr Submissions TF-Gene Coocurrence
Set type: genes that most often occur with a transcription factor in gene lists submitted by users
Resource: http://amp.pharm.mssm.edu/Enrichr

Genes (299):
ABCA1, ABHD2, ABL2, ADAMTS1, ADM, AFF4, AGO2, AHNAK, AHR, AMD1, ARID5B, ARL4A, ARL4C, ARL5B, ARRDC3, ASPH, ASPM, ATF3, ATP1B1, ATP2B4, ATXN1, AURKB, BACH1, BCL2, BCL2L1,
BCL2L11, BCL6, BHLHE40, BIRC3, BMPR2, BNIP3L, BPGM, BTG1, BTG2, BZW1, CA2, CCN1, CCN2, CCND1, CCND2, CCNE2, CCNT2, CD44, CD55, CDK6, CDKN1A, CDKN1B, CEMIP2, CENPF, CHD1,
CHD7, CHEK2, CITED2, CLIC4, COLEC11, CPA4, CPEB2, CPEB4, CREBRF, CSRNP1, CSTB, CTDSP2, CXCL10, DDIT4, DDR2, DDX3X, DLC1, DNAJB4, DNPEP, DPYSL2, DST, DTL, DUSP1, DUSP10, DUSP4,
DUSP5, DUSP6, DYRK2, E2F2, EDEM3, EEA1, EGR1, EIF1, EIF5, ELK4, ELL2, ELOVL6, EPHA2, EPRS1, ERRFI1, F3, FANCA, FBXO28, FCHO2, FEM1C, FHL2, FKBP5, FOS, FOSL2, FOXN2,
FOXO3, GADD45A, GADD45B, GDF15, GLUL, GPI, H1-2, HBEGF, HECA, HERPUD1, HHAT, HIPK3, HMGCS1, HMOX1, HNRNPU, HOOK1, HOOK2, HOOK3, HSP90AA1, HSPA8, HSPH1, HYCC2, ID1, ID2, IER3,
IER5, IFRD1, IGF1R, IL6ST, INO80D, INSIG1, IRF2BP2, IRS2, ITM2C, IVNS1ABP, JAG1, JMJD1C, JMY, JUN, JUNB, KLF10, KLF3, KLF4, KLF6, KLF7, KLF9, KLHL15, KLHL24, LAMC1, LBR,
LCOR, LDLR, LPP, LRIG1, MAP2K3, MAP3K1, MAPK6, MBNL1, MBNL2, MCL1, MDM2, MDM4, MELTF, MIER3, MKI67, MKNK2, MLF2, MRPS7, MRTFA, MT2A, MXD1, MXI1, MYADM, MYC, NABP1,
NAMPT, NCOA3, NDRG1, NEK7, NFAT5, NFIA, NFIB, NFIL3, NFIX, NFKBIA, NR4A2, NRIP1, NUCKS1, NUFIP2, ODC1, OSBPL8, OSER1, PCDHB16, PDCD4, PDPK1, PELI1, PER1, PFKFB2, PFKFB3, PGM2L1,
PHIP, PHLDA1, PIK3R1, PIM1, PKN1, PLEKHA1, PLK2, PMAIP1, POLR1B, POLR1G, PPP1CB, PPP1R15A, PPP1R15B, PRDM1, PRKCSH, PRNP, PTEN, PTGS2, PTP4A1, PTP4A3, PURB, PXDN, RAB8B, RALGPS2, RGS2,
RHOB, RICTOR, RIOK3, RND3, RNF11, RORA, RRM2, SCD, SDC4, SERPINB8, SERTAD2, SESN2, SESN3, SGK1, SGK3, SKIL, SLC19A2, SLC1A5, SLC20A1, SLC25A37, SLC2A1, SLC2A3, SLC30A1, SLC38A2, SLC39A10,
SLC7A11, SLC7A5, SMAD7, SOCS2, SORT1, SOX4, SRCAP, STK17B, STOM, TAOK1, TBL1XR1, TENT5C, TFRC, TGFB2, TGFBR3, TGM2, THBS1, TIMP3, TINAGL1, TIPARP, TNFAIP3, TNPO1, TNS1, TOB1, TOP2A,
TP53INP1, TPM1, TRAF3, TRAK2, TRIB1, TRPS1, TSC22D2, TSC22D3, TUBB2A, TXNIP, UBN2, UGCG, UHMK1, VEGFA, VSIG2, WEE1, WNK1, XK, YWHAZ, ZBTB41, ZFP36, ZFP36L1, ZFP36L2, ZMAT3
